Set: GOBP_RESPONSE_TO_OSMOTIC_STRESS
Species: Homo sapiens
Database: MSigDB 2026.2.Hs, GO biological process
Description: response to osmotic stress
Exact source: GO:0006970

Members (72):
SLC12A2 EPO NINJ1 MLST8 YBX3 LRRC8A WNK1 EFHD1 PKD2 LRRC8E CAPN3 ZFP36L1 ERRFI1 MTOR CASP3 SLC12A5 SCN2A ICOSLG SLC2A1 FBP1 CASP1 TLR3 PDZD8 CLCN2 FXYD2
MAP2K7 MYLK TSPO OXSR1 NFAT5 SLC25A23 KCNMA1 NLK CLN3 SERPINB6 PTGS2 MARVELD3 AKR1B1 SST TRPV3 LRRC8C TNF NLRP3 HSP90AA1 SCN7A RELB SLC12A6 AQP1 SLC4A11 WNK3
MICU1 RCSD1 TRPV4 ATP1A1 LRRC8D AVP XRCC6 PLK3 LETM1 ARHGEF2 MLC1 PYCARD ATF2 AQP5 ITGA2 DDX3X MAPK13 MAP7 RPTOR CAB39 STK39 PAPPA2
